Organism: Homo sapiens
Source: Enrichr library lncHUB lncRNA Co-Expression
Set type: genes whose expression correlates most with the named gene across public RNA-seq samples
Resource: https://amp.pharm.mssm.edu/lnchub/

Genes (100):
- AGBL5 (AGBL carboxypeptidase 5)
- ALG3 (ALG3 alpha-1,3- mannosyltransferase)
- ATXN2L (ataxin 2 like)
- BBLN (bublin coiled coil protein)
- BCL9L (BCL9 like)
- BICRA (BRD4 interacting chromatin remodeling complex associated protein)
- BRD4 (bromodomain containing 4)
- C8orf82 (chromosome 8 open reading frame 82)
- CDR2L (cerebellar degeneration related protein 2 like)
- CEBPB (CCAAT enhancer binding protein beta)
- CEBPD (CCAAT enhancer binding protein delta)
- CHCHD10 (coiled-coil-helix-coiled-coil-helix domain containing 10)
- CHRAC1 (chromatin accessibility complex subunit 1)
- CTU1 (cytosolic thiouridylase subunit 1)
- DMWD (DM1 locus, WD repeat containing)
- EPPK1 (epiplakin 1)
- ERF (ETS2 repressor factor)
- F8A1 (coagulation factor VIII associated 1)
- F8A2 (coagulation factor VIII associated 2)
- F8A3 (coagulation factor VIII associated 3)
- FBRSL1 (fibrosin like 1)
- FBXL14 (F-box and leucine rich repeat protein 14)
- FBXL18 (F-box and leucine rich repeat protein 18)
- GATA6 (GATA binding protein 6)
- GNL3L (G protein nucleolar 3 like)
- HCFC1 (host cell factor C1)
- HELZ2 (helicase with zinc finger 2)
- HOOK2 (hook microtubule tethering protein 2)
- HSF1 (heat shock transcription factor 1)
- IER5L (immediate early response 5 like)
- IFITM3 (interferon induced transmembrane protein 3)
- IRF2BPL (interferon regulatory factor 2 binding protein like)
- KCNK15 (potassium two pore domain channel subfamily K member 15)
- KLK6 (kallikrein related peptidase 6)
- KLK7 (kallikrein related peptidase 7)
- LIPT2 (lipoyl(octanoyl) transferase 2)
- LRFN3 (leucine rich repeat and fibronectin type III domain containing 3)
- LRFN4 (leucine rich repeat and fibronectin type III domain containing 4)
- MAP1S (microtubule associated protein 1S)
- MED25 (mediator complex subunit 25)
- MEX3D (mex-3 RNA binding family member D)
- MFSD11 (major facilitator superfamily domain containing 11)
- MNT (MAX network transcriptional repressor)
- MROH6 (maestro heat like repeat family member 6)
- NCOR2 (nuclear receptor corepressor 2)
- NR2F6 (nuclear receptor subfamily 2 group F member 6)
- NRARP (NOTCH regulated ankyrin repeat protein)
- OST4 (oligosaccharyltransferase complex subunit 4, non-catalytic)
- OTUB1 (OTU deubiquitinase, ubiquitin aldehyde binding 1)
- PCIF1 (phosphorylated CTD interacting factor 1)
- PCNX3 (pecanex 3)
- PLEC (plectin)
- PML (PML nuclear body scaffold)
- PNRC1 (proline rich nuclear receptor coactivator 1)
- PPDPF (pancreatic progenitor cell differentiation and proliferation factor)
- PRELID1 (PRELI domain containing 1)
- PRICKLE3 (prickle planar cell polarity protein 3)
- PRKCI (protein kinase C iota)
- PRMT2IP (PRMT2 interacting protein)
- PRR12 (proline rich 12)
- PRR7 (proline rich 7, synaptic)
- RAVER1 (ribonucleoprotein, PTB binding 1)
- RBM38 (RNA binding motif protein 38)
- RFX1 (regulatory factor X1)
- RPS10 (ribosomal protein S10)
- RPS10-NUDT3 (RPS10-NUDT3 readthrough)
- RPS27A (ribosomal protein S27a)
- SACK1H (scaffolding CK1 anchoring protein H)
- SAMD10 (sterile alpha motif domain containing 10)
- SCAF1 (SR-related CTD associated factor 1)
- SETD1B (SET domain containing 1B, histone lysine methyltransferase)
- SMAD6 (SMAD family member 6)
- SOX18 (SRY-box transcription factor 18)
- TAF4 (TATA-box binding protein associated factor 4)
- TEX22 (testis expressed 22)
- TMEM160 (transmembrane protein 160)
- TMEM179B (transmembrane protein 179B)
- TMEM185B (transmembrane protein 185B)
- TMEM238 (transmembrane protein 238)
- TNRC18 (trinucleotide repeat containing 18)
- UBALD1 (UBA like domain containing 1)
- UNC93B1 (unc-93B1 regulator of TLR signaling)
- VDAC2 (voltage dependent anion channel 2)
- WIZ (WIZ zinc finger)
- WNT10A (Wnt family member 10A)
- WT1 (WT1 transcription factor)
- ZBTB45 (zinc finger and BTB domain containing 45)
- ZBTB7A (zinc finger and BTB domain containing 7A)
- ZC3H3 (zinc finger CCCH-type containing 3)
- ZFP92 (ZFP92 zinc finger protein)
- ZFPM1 (zinc finger protein, FOG family member 1)
- ZNF414 (zinc finger protein 414)
- ZNF503 (zinc finger protein 503)
- ZNF574 (zinc finger protein 574)
- ZNF579 (zinc finger protein 579)
- ZNF580 (zinc finger protein 580)
- ZNF628 (zinc finger protein 628)
- ZNF771 (zinc finger protein 771)
- ZNF865 (zinc finger protein 865)
- ZSWIM4 (zinc finger SWIM-type containing 4)

Set: CEBPB-AS1
